Organism: Homo sapiens
Source: DisGeNET, all sources
Class: Finding

Score 0.3 or more (23):
- IL10 (interleukin 10)
- INS (insulin)
- ADORA2A (adenosine A2a receptor)
- CD14 (CD14 molecule)
- COL2A1 (collagen type II alpha 1 chain)
- CRH (corticotropin releasing hormone)
- TSC22D3 (TSC22 domain family member 3)
- EPO (erythropoietin)
- IFNA2 (interferon alpha 2)
- IL4 (interleukin 4)
- LEP (leptin)
- LIF (LIF interleukin 6 family cytokine)
- LTF (lactotransferrin)
- MAPT (microtubule associated protein tau)
- NPY (neuropeptide Y)
- OXT (oxytocin/neurophysin I prepropeptide)
- POMC (proopiomelanocortin)
- SOD1 (superoxide dismutase 1)
- ADIPOQ (adiponectin, C1Q and collagen domain containing)
- ATG5 (autophagy related 5)
- ATG7 (autophagy related 7)
- CLN6 (CLN6 transmembrane ER protein)
- ALPK1 (alpha kinase 1)

Score 0.1 to 0.3 (248):
ACAT1, AK2, AMPD2, BIRC3, FAS, ATM, ATP6V1E1, ATP7B, ATRX, AVP, B2M, CCND1, BCL2, BCL6, BMPR1A, BRCA1, BRCA2, BTK, C4A, CACNA1S, CDKN2A, CCR1, CTLA4, CYP24A1, DAXX,
DCTN1, DLST, DPP6, ECE1, EDN3, EDNRB, EIF4G1, ERCC4, F5, FANCA, FANCC, FANCD2, FANCE, FANCB, FANCF, FANCG, FBN1, FH, FLI1, FLNA, KDSR, GABRA3, GALT, GATA2, GATA4,
GBA1, GCK, GDNF, GHSR, GJA1, GJB3, GPC3, GPR35, MSH6, HTT, HLA-B, HLA-DPA1, HLA-DPB1, HLA-DQA1, HLA-DQB1, HLA-DRB1, HLCS, HMBS, HMGCL, IFNGR1, IGF1, IGF1R, IGF2, IGH, IL6,
IL12A, IL12B, PDX1, JAK2, KCNA4, KCNJ11, KRAS, KRT1, KRT10, LAMA2, EPCAM, SMAD4, MAX, MC2R, MCM5, MDH2, MEFV, MLH1, MPL, MSH2, MST1, NAB2, NFIX, NPM1, NRTN,
NUMA1, PIK3CA, PIK3R1, PLAGL1, PML, PMS1, PMS2, POLE, PPP3CA, PRKAR1A, DNAJC3, PRNP, PRTN3, PEX19, PEX5, RAD51, RAD51C, RARA, RB1, REST, RET, RPS6KA3, RPS20, SDHA, SDHB,
SDHC, SDHD, SLC11A1, SNCA, SPG7, STAR, STAT3, STAT4, STAT5B, STAT6, ABCC8, TCF4, MLX, TGFBR2, THPO, TLR4, TOP3A, TP53, TSHR, TTPA, TTR, UBTF, KDM6A, VHL, WT1,
XRCC2, ZBTB16, KLRC4, CDC45, SLC25A11, CDK10, CASK, BCL10, TRIP13, EIF2AK3, MED12, TRIM28, IKZF1, MAD2L2, SLC9A6, SEMA3C, TXNRD2, WDR4, MALT1, CHEK2, POU6F2, FAN1, PALLD, KIF1B, ANKLE2,
VPS13A, DNAJC13, NNT, RTTN, GIGYF2, PTPN22, MLH3, FOXP1, INTU, PCLO, UBE2T, LRP12, LARP7, OTUD6B, ERAP1, RIN2, PUS7, TET2, SAMD9, BCOR, SDHAF2, FANCL, RFWD3, FANCI, YY1AP1,
SLC39A4, TMEM127, VPS35, NGLY1, TBC1D23, CPAP, BTNL2, MRAP, CCDC47, HYMAI, JPH3, FANCM, CDH23, NOD2, IFIH1, SEMA4A, NABP1, GNPTAB, CDC73, RHBDF2, TBL1XR1, PALB2, ALG13, PANK2, FIP1L1,
RAB33B, SPRTN, BRIP1, SLX4, HAVCR2, LRRK2, B3GALT6, GJB4, DIS3L2, B3GLCT, IL23R, CKAP2L, RNF168, SEMA3D, MCM9, H19, UBAC2, ASPNAT, ZFP57, IRF2BP2, SDHAF1, KCNJ18, IL12A-AS1

Disease: Weight decreased
UMLS: C1262477
